Organism: Homo sapiens
Source: Harmonizome dataset Reactome Pathways 2014
Set type: pathway

Genes (609):
ABI1, ABI2, ABL1, ACTB, ACTG1, ACTR2, ACTR3, ADCY1, ADCY2, ADCY3, ADCY4, ADCY5, ADCY6, ADCY7, ADCY8, ADCY9, AGER, AGO1, AGO2, AGO3, AGO4, AIM2, AKT1, AKT1S1, AKT2,
AKT3, APP, ARPC1A, ARPC2, ARPC3, ARPC4, ARPC5, ART1, ATF1, ATF2, ATG12, ATG5, B2M, BAD, BAIAP2, BCL10, BCL2, BCL2L1, BIRC2, BIRC3, BRK1, BTC, BTK, C1QA, C1QB,
C1QC, C1R, C1S, C2, C3, C4A, C4B, C4BPA, C4BPB, C5, C6, C7, C8A, C8B, C8G, C9, CALM1, CAMK4, CAPZA1, CAPZA2, CARD11, CARD9, CASP1, CASP10, CASP2,
CASP4, CASP8, CASP9, CCR2, CCR6, CD14, CD180, CD19, CD247, CD28, CD300E, CD300LB, CD36, CD3G, CD4, CD46, CD55, CD59, CD80, CD86, CDC42, CDK1, CDKN1A, CDKN1B, CFB,
CFD, CFH, CFHR3, CFI, CFL1, CGAS, CHUK, CLEC5A, CNPY3, CR1, CRCP, CREB1, CREBBP, CRK, CRP, CTNNB1, CTSB, CTSK, CTSL, CTSS, CTSV, CYFIP2, CYLD, DDOST, DDX41,
DEFA1, DEFA3, DEFA4, DEFA5, DEFA6, DEFB1, DEFB103A, DEFB104A, DEFB105A, DEFB106A, DEFB107A, DEFB108B, DEFB110, DEFB112, DEFB113, DEFB114, DEFB115, DEFB116, DEFB117, DEFB118, DEFB119, DEFB121, DEFB123, DEFB124, DEFB125,
DEFB126, DEFB127, DEFB128, DEFB129, DEFB130A, DEFB131A, DEFB132, DEFB133, DEFB134, DEFB135, DEFB136, DEFB4A, DHX36, DHX58, DHX9, DNM1, DNM2, DNM3, DOCK1, DTX4, DUSP3, DUSP4, DUSP6, DUSP7, ECSIT,
EEA1, EGF, EGFR, ELK1, ELMO1, ELMO2, EP300, ERBB2, ERBB3, ERBB4, EREG, FADD, FCER1A, FCER1G, FCGR1A, FCGR2A, FCGR3A, FCN1, FCN2, FCN3, FGF1, FGF10, FGF16, FGF17, FGF18,
FGF19, FGF2, FGF20, FGF22, FGF23, FGF3, FGF4, FGF5, FGF6, FGF7, FGF8, FGF9, FGFR1, FGFR2, FGFR3, FGFR4, FGR, FOS, FOXO1, FOXO3, FOXO4, FRS2, FYN, GAB1, GAB2,
GRAP2, GRB2, GRK2, GSK3A, GSK3B, GZMM, HBEGF, HCK, HERC5, HLA-B, HLA-C, HLA-E, HMGB1, HRAS, HSP90AA1, HSP90AB1, HSP90B1, IFI16, IFIH1, IFNA1, IFNA10, IFNA14, IFNA16, IFNA17, IFNA2,
IFNA21, IFNA4, IFNA5, IFNA6, IFNA7, IFNA8, IFNB1, IGHE, IGHG1, IGHG2, IGHG3, IGHG4, IGHV7-81, IGKC, IGKV1-5, IGKV4-1, IGLC1, IGLC2, IGLC3, IGLC6, IGLC7, IGLV1-36, IGLV1-40, IGLV1-44, IGLV10-54,
IGLV11-55, IGLV2-11, IGLV2-18, IGLV2-23, IGLV2-33, IGLV3-12, IGLV3-16, IGLV3-22, IGLV3-25, IGLV3-27, IGLV4-3, IGLV4-60, IGLV4-69, IGLV5-37, IGLV5-45, IGLV7-43, IGLV7-46, IGLV8-61, IKBKB, IKBKE, IKBKG, IL6, IL6R, IL6ST, IRAK1,
IRAK2, IRAK3, IRAK4, IRF1, IRF2, IRF3, IRF7, IRS1, IRS2, ISG15, ITCH, ITGAM, ITGB2, ITK, ITPR1, ITPR2, ITPR3, JAK1, JAK2, JUN, KIR2DS2, KIR2DS4, KIR2DS5, KIR3DS1, KIT,
KITLG, KL, KLB, KLRC2, KLRD1, KLRK1, KRAS, LAT, LAT2, LBP, LCK, LCP2, LGALS3, LGMN, LIMK1, LRRFIP1, LY86, LY96, LYN, MALT1, MAP2K1, MAP2K2, MAP2K3, MAP2K4, MAP2K6,
MAP2K7, MAP3K1, MAP3K7, MAPK1, MAPK10, MAPK11, MAPK12, MAPK13, MAPK14, MAPK3, MAPK7, MAPK8, MAPK9, MAPKAP1, MAPKAPK2, MAPKAPK3, MASP1, MASP2, MAVS, MBL2, MDM2, MEF2A, MEF2C, MEFV, MIR26A1,
MIR26A2, MLST8, MOV10, MRE11, MS4A2, MTOR, MYD88, MYH2, MYH9, MYO10, MYO1C, MYO5A, MYO9B, NCK1, NCKAP1, NCKIPSD, NCR2, NFATC1, NFATC2, NFATC3, NFKB1, NFKB2, NFKBIA, NFKBIB, NLRC4,
NLRC5, NLRP1, NLRP3, NLRP4, NLRX1, NOD1, NOD2, NR4A1, NRAS, NRG1, NRG2, NRG3, NRG4, OTUD5, P2RX7, PAK1, PAK2, PAK3, PANX1, PCBP2, PDE1A, PDE1B, PDE1C, PDGFA, PDGFB,
PDGFRA, PDGFRB, PDPK1, PELI1, PELI2, PELI3, PHLPP1, PHLPP2, PIK3C3, PIK3CA, PIK3CB, PIK3CD, PIK3R1, PIK3R2, PIK3R3, PIK3R4, PIN1, PLA2G6, PLCG1, PLCG2, PLD1, PLD2, PLD3, PLD4, PLPP4,
PLPP5, POLR1C, POLR1D, POLR2E, POLR2F, POLR2H, POLR2K, POLR2L, POLR3A, POLR3B, POLR3C, POLR3D, POLR3E, POLR3F, POLR3G, POLR3GL, POLR3H, POLR3K, PPP2CA, PPP2CB, PPP2R1A, PPP2R1B, PPP2R5D, PPP3CA, PPP3CB,
PPP3R1, PRKACA, PRKACB, PRKACG, PRKAR1A, PRKAR1B, PRKAR2A, PRKAR2B, PRKCA, PRKCD, PRKCE, PRKCG, PRKCQ, PRKCSH, PRKDC, PROS1, PRSS2, PRSS3, PSTPIP1, PTEN, PTK2, PTPN11, PYCARD, RAC1, RAF1,
RASGRP1, RASGRP2, RASGRP4, RBSN, RELA, RICTOR, RIGI, RIPK1, RIPK2, RIPK3, RNF125, RNF135, RPS27A, RPS6KA1, RPS6KA2, RPS6KA3, RPS6KA5, RPS6KB2, S100A12, S100B, SAA1, SARM1, SHC1, SIGIRR, SIGLEC14,
SIGLEC15, SIGLEC16, SIKE1, SIRPB1, SOCS1, SOS1, SRC, STAT6, STING1, SUGT1, SYK, TAB1, TAB2, TAB3, TANK, TAX1BP1, TBK1, TEC, THEM4, TICAM1, TICAM2, TIRAP, TKFC, TLR1, TLR10,
TLR2, TLR3, TLR4, TLR5, TLR6, TLR7, TLR8, TLR9, TNFAIP3, TNRC6A, TNRC6B, TNRC6C, TRAF2, TRAF3, TRAF6, TRAT1, TREM1, TREM2, TREX1, TRIB3, TRIM21, TRIM25, TRIM32, TRIM56, TSC2,
TXK, TXN, TXNIP, TYK2, TYROBP, UBA52, UBA7, UBB, UBC, UBE2D1, UBE2D2, UBE2D3, UBE2K, UBE2L6, UBE2N, UBE2V1, UNC93B1, VAV1, VAV2, VAV3, VTN, WAS, WASF1, WASF2, WASF3,
WASL, WIPF1, WIPF2, WIPF3, XRCC5, XRCC6, YES1, YWHAB, ZBP1

Set: Innate Immune System
Link: http://www.reactome.org/PathwayBrowser/#/R-HSA-168249
